collagen and cuticulin-based cuticle development (GO:0040002)
Caenorhabditis elegans, WormEnrichr library GO Biological Process 2018

Set type: genes annotated to a Gene Ontology biological process

Genes (50):
dpy-11 col-121 bli-4 bli-2 sqt-2 dpy-5 dpy-3 pdi-3 vha-5 duox-2 dpy-17 tsp-15 dpy-18 col-78 rap-1 pxf-1 sqt-1 dpy-31 col-34 col-52 nas-37 dpy-2 dpy-8 rbd-1 fat-3
col-96 rol-6 mlt-10 ani-1 col-14 bli-3 mlt-7 tpst-1 col-76 col-40 col-19 col-120 bli-1 dpy-4 dpy-13 fat-2 dpy-7 bli-5 dpy-10 col-87 sqt-3 trpp-3 rap-2 pah-1 col-48
